# abnormal zinc homeostasis

Organism: Mus musculus
Source: Mouse Genome Informatics, Mammalian Phenotype annotations of single-gene genotypes

anomaly in the processes involved in the maintenance of an internal equilibrium of zinc that normally is a cofactor in many proteins

Genes whose perturbation gives this phenotype (8):
- Slc30a8 (solute carrier family 30 (zinc transporter), member 8): Slc30a8<tm1Lex>/Slc30a8<tm1Lex> PMID:19450229; Slc30a8<tm1.1Geno>/Slc30a8<tm1.1Geno> PMID:19706465
- Slc30a3 (solute carrier family 30 (zinc transporter), member 3): Slc30a3<tm1Rpa>/Slc30a3<tm1Rpa> PMID:9990090
- Grn (granulin): Grn<tm1.1Aidi>/Grn<tm1.1Aidi> PMID:30271659
- Zfp36l3 (zinc finger protein 36, C3H type-like 3): Zfp36l3<tm1Pjb>/Zfp36l3<tm1Pjb> PMID:26952984; Zfp36l3<tm1Pjb>/Y PMID:26952984
- Slc39a5 (solute carrier family 39 (metal ion transporter), member 5): Slc39a5<tm1.1Gka>/Slc39a5<tm1.1Gka> PMID:24303081
- Slc30a4 (solute carrier family 30 (zinc transporter), member 4): Slc30a4<lm>/Slc30a4<lm> PMID:619449
- Slc30a7 (solute carrier family 30 (zinc transporter), member 7): Slc30a7<Gt(XC827)Byg>/Slc30a7<Gt(XC827)Byg> PMID:17954933
- Slc30a2 (solute carrier family 30 (zinc transporter), member 2): Slc30a2<tm1Kgna>/Slc30a2<tm1Kgna> PMID:25851903

Further genes annotated to more specific terms (6):
Cttnbp2 Ap3d1 Slc39a14 Slc39a8 Slc35e1 Atp7b

Identifier: MP:0009615
Parent terms: is a abnormal mineral homeostasis
Child terms with annotated genes: abnormal zinc level (10)
